Organism: Homo sapiens
Source: Harmonizome dataset COMPARTMENTS Curated Protein Localization Evidence Scores
Set type: cellular component
Association: protein-cellular component associations by integrating evidence from manual literature curation
Measurement: association by literature curation

Genes (7):
- ITGA3 (integrin subunit alpha 3)
- ITGB1 (integrin subunit beta 1)
- NOX1 (NADPH oxidase 1)
- SVIL (supervillin)
- FSCN1 (fascin actin-bundling protein 1)
- FAP (fibroblast activation protein alpha)
- DPP4 (dipeptidyl peptidase 4)

Gene set: invadopodium
A cell projection that emerges from the ECM-facing surface of a cell, is enriched in actin and associated cytoskeletal proteins, and displays localized proteolytic activity toward the substrate. (Gene Ontology, GO_0071437)
